Prostate - Plasma cells (cell type enriched in tissue)
Homo sapiens, Human Protein Atlas

Genes (145):
- IGLV2-23 (immunoglobulin lambda variable 2-23)
- IGHV3-43 (immunoglobulin heavy variable 3-43)
- IGLC7 (immunoglobulin lambda constant 7)
- IGKV1OR2-108 (immunoglobulin kappa variable 1/OR2-108 (non-functional))
- IGLV4-69 (immunoglobulin lambda variable 4-69)
- IGHJ6 (immunoglobulin heavy joining 6)
- IGLV1-44 (immunoglobulin lambda variable 1-44)
- IGHG2 (immunoglobulin heavy constant gamma 2 (G2m marker))
- IGKV3D-20 (immunoglobulin kappa variable 3D-20)
- IGHV1-69D (immunoglobulin heavy variable 1-69D)
- IGKJ3 (immunoglobulin kappa joining 3)
- IGHJ3 (immunoglobulin heavy joining 3)
- IGHG4 (immunoglobulin heavy constant gamma 4 (G4m marker))
- AMPD1 (adenosine monophosphate deaminase 1)
- IGKV3D-7 (immunoglobulin kappa variable 3D-7)
- IGHV1-69 (immunoglobulin heavy variable 1-69)
- IGHV1-24 (immunoglobulin heavy variable 1-24)
- IGHV2-70D (immunoglobulin heavy variable 2-70D)
- IGKV2-28 (immunoglobulin kappa variable 2-28)
- IGHV4-34 (immunoglobulin heavy variable 4-34)
- IGHV3-64 (immunoglobulin heavy variable 3-64)
- PNOC (prepronociceptin)
- IGKV5-2 (immunoglobulin kappa variable 5-2)
- IGLV1-40 (immunoglobulin lambda variable 1-40)
- IGHV1-45 (immunoglobulin heavy variable 1-45)
- IGLV3-21 (immunoglobulin lambda variable 3-21)
- IGHV3-7 (immunoglobulin heavy variable 3-7)
- IGKV6D-21 (immunoglobulin kappa variable 6D-21 (non-functional))
- IGHV4-59 (immunoglobulin heavy variable 4-59)
- IGHD3-10 (immunoglobulin heavy diversity 3-10)
- IGKV3-11 (immunoglobulin kappa variable 3-11)
- IGLJ3 (immunoglobulin lambda joining 3)
- IGLV2-18 (immunoglobulin lambda variable 2-18)
- IGHV4-61 (immunoglobulin heavy variable 4-61)
- IGHJ1 (immunoglobulin heavy joining 1)
- IGKV3D-11 (immunoglobulin kappa variable 3D-11)
- IGHJ5 (immunoglobulin heavy joining 5)
- IGHV3-48 (immunoglobulin heavy variable 3-48)
- IGLV2-14 (immunoglobulin lambda variable 2-14)
- IGKV2-30 (immunoglobulin kappa variable 2-30)
- IGLV5-45 (immunoglobulin lambda variable 5-45)
- FCRL5 (Fc receptor like 5)
- IGKV1-37 (immunoglobulin kappa variable 1-37 (non-functional))
- IGHV3-72 (immunoglobulin heavy variable 3-72)
- IGHV5-51 (immunoglobulin heavy variable 5-51)
- IGLC1 (immunoglobulin lambda constant 1)
- IGHV3-73 (immunoglobulin heavy variable 3-73)
- IGLV3-1 (immunoglobulin lambda variable 3-1)
- IGHV1-3 (immunoglobulin heavy variable 1-3)
- IGKV2D-40 (immunoglobulin kappa variable 2D-40)
- IGLV3-27 (immunoglobulin lambda variable 3-27)
- IGLV2-11 (immunoglobulin lambda variable 2-11)
- IGKJ2 (immunoglobulin kappa joining 2)
- IGLV7-43 (immunoglobulin lambda variable 7-43)
- IGLV10-54 (immunoglobulin lambda variable 10-54)
- IGKV1D-16 (immunoglobulin kappa variable 1D-16)
- IGKV1-39 (immunoglobulin kappa variable 1-39)
- IGKV1D-12 (immunoglobulin kappa variable 1D-12)
- IGHG3 (immunoglobulin heavy constant gamma 3 (G3m marker))
- IGHV2-5 (immunoglobulin heavy variable 2-5)
- IGHV3-30 (immunoglobulin heavy variable 3-30)
- IGKV2-40 (immunoglobulin kappa variable 2-40)
- IGHV6-1 (immunoglobulin heavy variable 6-1)
- IGHV2-26 (immunoglobulin heavy variable 2-26)
- IGHG1 (immunoglobulin heavy constant gamma 1 (G1m marker))
- IGKV1D-33 (immunoglobulin kappa variable 1D-33)
- IGHV3-11 (immunoglobulin heavy variable 3-11)
- IGKV1-6 (immunoglobulin kappa variable 1-6)
- IGKV3-20 (immunoglobulin kappa variable 3-20)
- IGKV1D-39 (immunoglobulin kappa variable 1D-39)
- IGLV3-9 (immunoglobulin lambda variable 3-9)
- IGHV4-30-2 (immunoglobulin heavy variable 4-30-2)
- IGHV5-10-1 (immunoglobulin heavy variable 5-10-1)
- IGKV3-15 (immunoglobulin kappa variable 3-15)
- IGHV3-35 (immunoglobulin heavy variable 3-35 (non-functional))
- IGHV3-66 (immunoglobulin heavy variable 3-66)
- JCHAIN (joining chain of multimeric IgA and IgM)
- IGKV1D-13 (immunoglobulin kappa variable 1D-13)
- IGHV1-2 (immunoglobulin heavy variable 1-2)
- IGLC3 (immunoglobulin lambda constant 3 (Kern-Oz+ marker))
- IGHV1-18 (immunoglobulin heavy variable 1-18)
- IGKJ4 (immunoglobulin kappa joining 4)
- IGKV2D-29 (immunoglobulin kappa variable 2D-29)
- IGKV2D-24 (immunoglobulin kappa variable 2D-24 (non-functional))
- IGHV1-46 (immunoglobulin heavy variable 1-46)
- IGHV4-39 (immunoglobulin heavy variable 4-39)
- IGHV3-20 (immunoglobulin heavy variable 3-20)
- IGHV3-49 (immunoglobulin heavy variable 3-49)
- IGKV4-1 (immunoglobulin kappa variable 4-1)
- IGHM (immunoglobulin heavy constant mu)
- IGHV3-13 (immunoglobulin heavy variable 3-13)
- IGKV1-17 (immunoglobulin kappa variable 1-17)
- IGLV7-46 (immunoglobulin lambda variable 7-46)
- IGKV6-21 (immunoglobulin kappa variable 6-21 (non-functional))
- IGLV6-57 (immunoglobulin lambda variable 6-57)
- IGHD3-3 (immunoglobulin heavy diversity 3-3)
- IGKV1D-43 (immunoglobulin kappa variable 1D-43)
- IGHA2 (immunoglobulin heavy constant alpha 2 (A2m marker))
- IGKV1-9 (immunoglobulin kappa variable 1-9)
- IGLJ1 (immunoglobulin lambda joining 1)
- IGHV3-53 (immunoglobulin heavy variable 3-53)
- IGLV1-47 (immunoglobulin lambda variable 1-47)
- IGHA1 (immunoglobulin heavy constant alpha 1)
- IGKC (immunoglobulin kappa constant)
- IGKV2D-28 (immunoglobulin kappa variable 2D-28)
- IGHV4-28 (immunoglobulin heavy variable 4-28)
- IGHV4-4 (immunoglobulin heavy variable 4-4)
- IGKJ5 (immunoglobulin kappa joining 5)
- IGLV8-61 (immunoglobulin lambda variable 8-61)
- IGLV1-51 (immunoglobulin lambda variable 1-51)
- IGHV1-69-2 (immunoglobulin heavy variable 1-69-2)
- ENSG00000278263
- IGLV3-16 (immunoglobulin lambda variable 3-16)
- IGHV3-33 (immunoglobulin heavy variable 3-33)
- IGLV9-49 (immunoglobulin lambda variable 9-49)
- IGKV1-12 (immunoglobulin kappa variable 1-12)
- IGKV1-16 (immunoglobulin kappa variable 1-16)
- IGLC2 (immunoglobulin lambda constant 2)
- IGLJ2 (immunoglobulin lambda joining 2)
- IGKJ1 (immunoglobulin kappa joining 1)
- IGKV3D-15 (immunoglobulin kappa variable 3D-15)
- IGKV2D-30 (immunoglobulin kappa variable 2D-30)
- IGKV1D-8 (immunoglobulin kappa variable 1D-8)
- IGHV3-64D (immunoglobulin heavy variable 3-64D)
- IGLV3-19 (immunoglobulin lambda variable 3-19)
- IGKV1-5 (immunoglobulin kappa variable 1-5)
- IGHV3-15 (immunoglobulin heavy variable 3-15)
- IGKV1-8 (immunoglobulin kappa variable 1-8)
- IGHJ4 (immunoglobulin heavy joining 4)
- IGHV3OR16-13 (immunoglobulin heavy variable 3/OR16-13 (non-functional))
- IGKV3-7 (immunoglobulin kappa variable 3-7 (non-functional))
- IGKV2-24 (immunoglobulin kappa variable 2-24)
- TNFRSF17 (TNF receptor superfamily member 17)
- IGKV1-27 (immunoglobulin kappa variable 1-27)
- IGLV3-25 (immunoglobulin lambda variable 3-25)
- IGLV4-60 (immunoglobulin lambda variable 4-60)
- IGHV3-74 (immunoglobulin heavy variable 3-74)
- IGHJ2 (immunoglobulin heavy joining 2)
- IGLV3-10 (immunoglobulin lambda variable 3-10)
- IGHV3-21 (immunoglobulin heavy variable 3-21)
- IGKV1-33 (immunoglobulin kappa variable 1-33)
- IGLV1-36 (immunoglobulin lambda variable 1-36)
- IGLV2-8 (immunoglobulin lambda variable 2-8)
- IGHV3-23 (immunoglobulin heavy variable 3-23)
- IGHV2-70 (immunoglobulin heavy variable 2-70)
